mitotic sister chromatid segregation
Schizosaccharomyces pombe, Gene Ontology annotations

The cell cycle process in which replicated homologous chromosomes are organized and then physically separated and apportioned to two sets during the mitotic cell cycle. Each replicated chromosome, composed of two sister chromatids, aligns at the cell equator, paired with its homologous partner. One homolog of each morphologic type goes into each of the resulting chromosome sets.

Identifier: GO:0000070
Synonyms: mitotic chromosome segregation
Parent terms: is a sister chromatid segregation; is a mitotic cell cycle process; part of mitotic nuclear division
Child terms with annotated genes: mitotic spindle elongation (15); mitotic chromosome condensation (12); mitotic chromosome movement towards spindle pole (3); mitotic metaphase chromosome alignment (50); mitotic sister chromatid separation (7); mitotic spindle assembly (19)
Aspect: biological process
Evidence codes: IBA biological aspect of ancestor; IC inferred by curator; IDA direct assay; IEA electronic annotation; IGI genetic interaction; IMP mutant phenotype; ISO sequence orthology; NAS non-traceable author statement

Genes annotated directly (26):
- ark1 (aurora kinase): involved in, IDA PMID:11792803
- bir1 (survivin Bir1): involved in, IMP PMID:11554922
- cnp20 (centromere receptor protein cnp20): involved in, NAS
- cnp3 (centromere protein): involved in, IMP PMID:15791413
- csi1 (protein Csi1): involved in, NAS
- csm1 (microtubule-site clamp monopolin complex subunit Csm1/Pcs1): involved in, IMP PMID:12689592
- dhc1 (dynein heavy chain, minus-end directed microtubule motor Dhc1): involved in, IEA
- gtb1 (gamma-tubulin): involved in, IBA
- klp5 (kinesin-8 family plus-end directed microtubule motor Klp5): involved in, IMP PMID:11870212
- klp6 (kinesin-8 family plus-end directed microtubule motor Klp6): involved in, IMP PMID:11870212
- mis12 (MIS12/MIND complex Mis12): involved in, IMP PMID:10398680; IMP PMID:7865880; IBA
- mis14 (MIS12/MIND complex Mis14/Nsl1): involved in, IC; IEA
- mis20 (protein Mis20): involved in, NAS
- mis4 (adherin Mis4): involved in, IMP PMID:10398680; IMP PMID:11882285
- mis6 (centromere connector protein mis6): involved in, IMP PMID:10398680; IMP PMID:7865880; IEA; IBA
- msd1 (microtubule-anchoring factor Msd1): involved in, IMP PMID:17486116; IMP PMID:25987607
- nbl1 (borealin N terminal domain-containing protein): involved in, IMP PMID:19570910
- nda3 (beta-1 tubulin): involved in, IEA
- nuc2 (anaphase-promoting complex TPR lobe subcomplex subunit Apc3): involved in, IMP PMID:2561424; IMP PMID:7622618
- pic1 (INCENP-like protein Pic1): involved in, IMP PMID:11950927; IMP PMID:16199877
- pkl1 (kinesin-14 family minus-end directed microtubule motor Pkl1): involved in, IGI with cut12 PMID:11694582
- rad21 (mitotic cohesin complex non-SMC subunit Rad21): involved in, IMP PMID:11882285
- sos7 (protein sos7): involved in, IMP PMID:22711988
- spc24 (protein Spc24): involved in, IC PMID:11266451
- wdr8 (WD repeat-containing protein): involved in, IMP PMID:25987607
- wip1 (CENP-W family protein Wip1): involved in, ISO

Further genes annotated to more specific terms (63):
- spc7 (outer kinetochore KNL network protein, KNL-1 family member, blinkin, Spc7)
- swi6 (heterochromatin (HP1) family chromodomain protein Swi6)
- nsk1 (Clp1-interacting, microtubule plus-end binding Nsk1)
- klp2 (kinesin-14 family minus-end directed microtubule motor Klp2)
- cnd2 (condensin complex non-SMC subunit Cnd2)
- clp1 (Cdc14 family protein phosphatase Clp1)
- alp14 (microtubule polymerase alp14)
- mad1 (mitotic spindle checkpoint protein Mad1)
- dad2 (DASH complex subunit Dad2)
- apc5 (anaphase-promoting complex platform subcomplex scaffold TPR subunit Apc5)
- alp7 (kinetochore-associated protein Alp7)
- rad31 (E1 ubiquitin-activating protein Rad31)
- mde4 (microtubule-site clamp monopolin complex subunit Mde4)
- cnd3 (condensin complex non-SMC subunit Cnd3)
- dad4 (DASH complex subunit Dad4)
- cut1 (separase)
- dad3 (DASH complex subunit Dad3)
- hta1 (histone H2A alpha)
- cut2 (securin cut2)
- hta2 (histone H2A beta)
- hht3 (histone H3 h3.3)
- cut20 (anaphase-promoting complex platform subcomplex scaffold WD repeat subunit Apc4/Cut20)
- ase1 (antiparallel microtubule cross-linking factor Ase1)
- cut7 (kinesin-5 family plus-end directed microtubule motor, bimC subfamily Cut7)
- mal3 (microtubule-binding protein Mal3)
- nnf1 (MIS12/MIND complex subunit Nnf1)
- bub3 (mitotic spindle checkpoint WD repeat protein Bub3)
- dad1 (DASH complex subunit Dad1)
- nuf2 (protein Nuf2)
- sgo2 (shugoshin Sgo2)
- klp9 (kinesin-6 family microtubule motor protein Klp9)
- cut14 (condensin complex SMC subunit Smc2)
- cdc13 (G2/M B-type cyclin Cdc13)
- cdc2 (cyclin-dependent protein kinase Cdk1/Cdc2)
- apc14 (anaphase-promoting complex subunit Apc14)
- dis1 (TOG/XMAP215 microtubule plus end tracking polymerase Dis1)
- mis13 (MIS12/MIND complex Mis13/Dsn1)
- spc19 (DASH complex subunit Spc19)
- sgo1 (shugoshin Sgo1)
- bub1 (protein kinase Bub1)
- hrk1 (haspin-like kinase Hrk1)
- mzt1 (putative mitotic spindle organizing protein Mzt1)
- hht1 (histone H3 h3.1)
- top2 (DNA topoisomerase II)
- cnd1 (condensin complex non-SMC subunit Cnd1)
- dam1 (DASH complex subunit Dam1)
- alp4 (gamma tubulin complex GCP2 subunit Alp4)
- cut4 (anaphase-promoting complex platform subcomplex scaffold subunit Apc1)
- pcp1 (gamma tubulin complex linker, pericentrin/kendrin Pcp1)
- top1 (DNA topoisomerase I)
- plo1 (Polo kinase Plo1)
- cut3 (condensin complex SMC subunit Smc4)
- peg1 (CLASP family microtubule-associated protein)
- cnp1 (centromere-specific histone H3 CENP-A)
- hht2 (histone H3 h3.2)
- ndc80 (protein Ndc80)
- ask1 (DASH complex subunit Ask1)
- dlc1 (dynein light chain Dlc1)
- duo1 (DASH complex subunit Duo1)
- cam1 (calmodulin)
- spc34 (DASH complex subunit Spc34)
- dad5 (DASH complex subunit Dad5)
- alp6 (gamma tubulin complex GCP3 subunit Alp6)
